# Cd8+ T Cell Naive (id:110)

Organism: Homo sapiens
Source: Enrichr library HuBMAP ASCT plus B augmented w RNAseq Coexpression
Set type: marker genes of a cell type
Resource: https://hubmapconsortium.github.io/ccf-asct-reporter/

Genes (100):
TRAV19, TRBV10-3, ICAM3, IL2RG, TRIM21, TRBV5-4, UBASH3A, LTA, TRAV8-1, TRAV38-2DV8, RHOH, TRBV7-2, TRBV4-2, TRAV8-4, SH2D2A, GPR174, TRBV14, IL23A, TRAV8-6, TRAV21, TRAV4, TRAV12-1, RGS19, TRAV2, TRAV8-2,
CD79A, TRAT1, CD3D, PIM2, TRBV27, TRBV6-1, TRAV20, IGFLR1, TRAV16, ITGB7, ABT1, SIT1, TRAV1-1, TRAV14DV4, TRAV29DV5, ADA, TRAV27, TRBV5-6, DDX39A, TRBV2, TRBV6-6, TRAV36DV7, NCR3, IL27RA, CD7,
CD3E, TRBV7-8, RNF113A, UXT, GZMM, SIRPG, TRBV4-1, TRAV13-2, CCR7, TRBV20-1, CD8B, MYC, SLAMF1, P2RY10, LCK, TNFAIP8, TRAV9-2, TRAV22, FCMR, TRAV12-3, TRBV3-1, GMNN, TRBV5-1, PSME1, TRAV3,
GFI1, TRBV29-1, TRBV7-3, TRBV7-9, TRAV26-1, TRBV12-3, TRBV6-5, IGHV1OR15-1, TRBV7-6, TRBV19, PTPRCAP, TRAV17, CXCR3, TRAV1-2, CXorf65, TRAV13-1, TRBV30, TRBV9, TRBV15, TRBV6-2, TRAV12-2, ICOS, RPIA, TRBV18, TRBC1
